MRS 1220
Homo sapiens, Probes & Drugs

Targets (17):
- ADORA1 (adenosine A1 receptor): biochemical pActivity 6.9; cellular pActivity 7.3
- ADORA2A (adenosine A2a receptor): biochemical pActivity 7.64; cellular pActivity 7.6
- ADORA2B (adenosine A2b receptor): antagonist; biochemical pActivity 6.5
- ADORA3 (adenosine A3 receptor): antagonist; biochemical pActivity 8.7; cellular pActivity 8.53
- ALDH1A1 (aldehyde dehydrogenase 1 family member A1): biochemical pActivity 4.4
- ALOX15 (arachidonate 15-lipoxygenase): biochemical pActivity 4.8
- CREBBP (CREB binding lysine acetyltransferase): biochemical pActivity 6.72
- CYP1A2 (cytochrome P450 family 1 subfamily A member 2): biochemical pActivity 6.7
- CYP2C19 (cytochrome P450 family 2 subfamily C member 19): biochemical pActivity 5.8
- CYP2C9 (cytochrome P450 family 2 subfamily C member 9): biochemical pActivity 5.5
- CYP2D6 (cytochrome P450 family 2 subfamily D member 6 (gene/pseudogene)): biochemical pActivity 5.0
- CYP3A4 (cytochrome P450 family 3 subfamily A member 4): biochemical pActivity 5.5
- HPGD (15-hydroxyprostaglandin dehydrogenase): biochemical pActivity 5.0
- HSD17B10 (hydroxysteroid 17-beta dehydrogenase 10): biochemical pActivity 5.4
- IMPA1 (inositol monophosphatase 1): biochemical pActivity 4.53
- LEF: biochemical pActivity 4.5
- TSHR (thyroid stimulating hormone receptor): biochemical pActivity 4.4
